# SOX18

Organism: Homo sapiens
Source: Harmonizome dataset Pathway Commons Protein-Protein Interactions
Set type: interacting protein
Association: protein-protein associations from low-throughput or high-throughput protein-protein interaction data
Measurement: association by data aggregation

SRY (sex determining region Y)-box 18. This gene encodes a member of the SOX (SRY-related HMG-box) family of transcription factors involved in the regulation of embryonic development and in the determination of the cell fate. The encoded protein may act as a transcriptional regulator after forming a protein complex with other proteins. This protein plays a role in hair, blood vessel, and lymphatic vessel development. Mutations in this gene have been associated with recessive and dominant forms of hypotrichosis-lymphedema-telangiectasia. [provided by RefSeq, Jul 2008] (NCBI Entrez Gene Database, 54345)

Genes (4):
GKAP1, HMGB1, MECP2, MEF2C

Link: http://www.ncbi.nlm.nih.gov/gene/54345
